GO term: meiotic DNA integrity checkpoint signaling
Species: Schizosaccharomyces pombe
Database: Gene Ontology annotations
Description: A signal transduction process that controls cell cycle progression in response to changes in DNA structure by monitoring the integrity of the DNA during meiosis. The DNA integrity checkpoint begins with detection of DNA damage, defects in DNA structure or DNA replication, and ends with signal transduction.
Identifier: GO:0044778
Synonyms: meiotic DNA integrity checkpoint
Parent terms: is a DNA integrity checkpoint signaling; is a meiotic cell cycle checkpoint signaling
Child terms with annotated genes: meiotic G2/MI DNA replication checkpoint signaling (3)
Aspect: biological process
Evidence codes: IBA biological aspect of ancestor

Genes annotated directly (1):
- hus1 (checkpoint clamp complex protein Hus1): involved in, IBA

Further genes annotated to more specific terms (3):
cds1, rad1, rad3
